# protein homodimerization activity

Organism: Xenopus laevis
Source: Gene Ontology annotations
Aspect: molecular function
Evidence codes: IDA direct assay; IEA electronic annotation; IPI physical interaction; ISA sequence alignment; ISO sequence orthology; ISS sequence or structural similarity

Binding to an identical protein to form a homodimer.

Genes annotated directly (13):
- hey1.S (hes related family bHLH transcription factor with YRPW motif 1 S homeolog): enables, IPI with hey1.S PMID:15531363
- fkbp1a.L (FKBP prolyl isomerase 1A L homeolog): enables, ISA PMID:11341768
- nudt16.L (nudix hydrolase 16 L homeolog): enables, IDA PMID:17567574; IDA PMID:18820299
- rnf8.L (ring finger protein 8, E3 ubiquitin protein ligase L homeolog): enables, ISS; IEA
- hes2.L (hes family bHLH transcription factor 2 L homeolog): enables, IPI with hes2.L PMID:17008450
- rnf8.S (ring finger protein 8, E3 ubiquitin protein ligase S homeolog): enables, ISS; IEA
- wnt11b.L (wingless-type MMTV integration site family, member 11B L homeolog): enables, IDA PMID:18927149
- thra.S (thyroid hormone receptor alpha S homeolog): enables, IDA PMID:8969201
- thra.L (thyroid hormone receptor alpha L homeolog): enables, IDA PMID:8969201
- gdf3.S (growth differentiation factor 3 S homeolog): enables, IPI with gdf3.S PMID:12070085
- fzd4.S (frizzled class receptor 4 S homeolog): enables, ISO PMID:11044615
- nr6a1.S (nuclear receptor subfamily 6 group A member 1 S homeolog): enables, IDA PMID:9025060
- map3k10.L (mitogen-activated protein kinase kinase kinase 10 L homeolog): enables, IDA PMID:18021256

Genes annotated directly: enables, IEA (35):
rag1.L, grpel2.L, grpel2.S, hip1r.L, ern1.L, dst.L, acod1.L, acod1lb.L, ern2.S, mid1.L, hip1.S, nadk2.S, rbpms2.S, hspb8.S, gpd1.L, ern1.S, pdcd6.L, terf2.L, rbpms2.L, tarbp2.S, terf2.S, jam3.S, ern2.L, gpd1l.L, hpd.L,
hpd-like.2.L, cenpf.L, dgkd.S, grpel1.L, hip1r.S, tarbp2.L, terf1.L, jam3.L, dgkd.L, hspb8.L

Genes annotated directly: enables, ISS (40):
actn1.L, actn1.S, axin1.L, blm.S, chuk.S, cisd2.L, cisd2.S, coq9.L, coq9.S, cpq.L, exd1.L, fmr1.L, fmr1.S, fxr1.L, fxr1.S, gdnf.L, golga5.L, gss.L, hnf1b.S, mff.L, mff.S, mgat4a.L, miga1.L, miga2.L, parp1.L,
pld6.S, prps2.L, qtrt2.L, rabl3.S, rag1.S, sephs1.L, stat3.2.L, stat3.L, stk10.S, tesc.L, tpi1.S, tpm1.L, tpr.S, uba5.S, vapb.S

Identifier: GO:0042803
Parent terms: is a identical protein binding; is a protein dimerization activity
